GO term: hyaluronan synthase activity
Species: Bos taurus
Database: Gene Ontology annotations
Description: Catalysis of the reaction: UDP-D-glucuronate + UDP-N-acetyl-D-glucosamine = [beta-N-acetyl-D-glucosaminyl-(1->4)-beta-D-glucuronosyl-(1->3)](n) + 2n UDP.
Identifier: GO:0050501
Parent terms: is a UDP-glycosyltransferase activity; is a hexosyltransferase activity
Aspect: molecular function
Evidence codes: IBA biological aspect of ancestor; IEA electronic annotation; ISS sequence or structural similarity

Genes annotated directly (4):
- HAS3 (hyaluronan synthase 3): enables, IEA
- HAS2 (hyaluronan synthase 2): enables, IEA; IBA; ISS
- DERPC (DERPC proline and glycine rich nuclear protein): enables, IBA
- HAS1 (hyaluronan synthase 1): enables, IEA; IBA
